Organism: Homo sapiens
Source: Harmonizome dataset COMPARTMENTS Text-mining Protein Localization Evidence Scores
Set type: cellular component
Association: protein-cellular component associations from automated text-mining of biomedical literature
Measurement: association by text-mining

Genes (24):
NLRP1 PYDC1 CARD17P NLRP3 MEFV NLRP10 PANX1 NLRC5 NLRP7 CARD8 CASP5 P2RX4 PYCARD NOD2 XIAP P2RX7 NLRX1 IL1B RNGTT NLRC4 KLK7 AIM2 NOD1 ATN1

Gene set: nlrp1 inflammasome complex
A protein complex that consists of two components, NLRP1 (NALP1) and caspase-1 or caspase-5. The exact mechanisms of NLRP1 activation remain obscure, but potassium ion efflux appears to be essential. (Gene Ontology, GO_0072558)
